Organism: Macaca mulatta
Source: Gene Ontology annotations
Aspect: molecular function
Evidence codes: IBA biological aspect of ancestor; IEA electronic annotation

Genes annotated directly (4):
- MAPKAPK2: enables, IBA
- MAPKAPK5: enables, IBA; IEA
- PPM1D (protein phosphatase, Mg2+/Mn2+ dependent 1D): enables, IBA; IEA
- TNIP1 (TNFAIP3 interacting protein 1): enables, IBA; IEA

Genes annotated directly: enables, IEA (13):
ABL1, ACE, ATF7, CDK5RAP3, DUSP16, GCH1, MAPK7, MAPK8IP1, NBR1, PRKG2, PTPRJ, SIRT1, TPR

Further genes annotated to more specific terms (3):
DUSP10, MAPK14, PRMT1

GO term: mitogen-activated protein kinase binding
Binding to a mitogen-activated protein kinase.
Identifier: GO:0051019
Synonyms: MAP kinase binding; MAPK binding
Parent terms: is a protein kinase binding
Child terms with annotated genes: mitogen-activated protein kinase p38 binding (4)
